# monoatomic anion transmembrane transporter activity

Organism: Caenorhabditis elegans
Source: Gene Ontology annotations
Aspect: molecular function
Evidence codes: IEA electronic annotation

Enables the transfer of a negatively charged ion from one side of a membrane to the other.

Genes annotated directly (1):
- abts-1 (Anion exchange protein): enables, IEA

Further genes annotated to more specific terms (74):
avr-14 B0303.11 best-1 best-10 best-11 best-12 best-13 best-14 best-15 best-16 best-17 best-18 best-19 best-2 best-20 best-21 best-22 best-23 best-24 best-25 best-26 best-3 best-4 best-5 best-6
best-7 best-8 best-9 C09B9.85 cat-1 clh-1 clh-2 clh-3 clh-4 dat-1 exc-4 exl-1 exp-1 F10E7.9 F56F4.3 gab-1 glc-1 glc-2 gphr-1 gphr-2 kcc-1 kcc-2 kcc-3 lgc-34 lgc-35
lgc-38 lgc-43 lgc-55 mod-1 mod-5 nkcc-1 ooc-3 snf-11 snf-2 snf-3 snf-5 snf-7 snf-9 sulp-1 sulp-2 sulp-3 sulp-4 sulp-5 sulp-6 sulp-7 sulp-8 T04B8.5 ttyh-1 vdac-1

Identifier: GO:0008509
Synonyms: anion transporter activity
Parent terms: is a monoatomic ion transmembrane transporter activity
Child terms with annotated genes: monoatomic anion channel activity (49); chloride transmembrane transporter activity (72); monoatomic anion:monoatomic cation symporter activity (17)
